GO term: glutamate-cysteine ligase regulator activity
Species: Macaca mulatta
Database: Gene Ontology annotations
Description: Binds to and modulates the activity of glutamate-cysteine ligase.
Identifier: GO:1990609
Parent terms: is a ligase regulator activity
Aspect: molecular function
Evidence codes: IBA biological aspect of ancestor

Genes annotated directly (1):
- GCLM (glutamate-cysteine ligase modifier subunit): enables, IBA
